Organism: Mus musculus
Source: CellMarker 2.0
Tissue: Primary visual cortex
Condition: normal

Marker genes (1):
- Slc17a7 (solute carrier family 17 (sodium-dependent inorganic phosphate cotransporter), member 7): experiment (PMID 35063073)

Cell type: Glutamatergic neuron, Primary visual cortex
Cell Ontology: CL:0000679
Papers: Vision-dependent specification of cell types and function in the developing cortex. Cell 2022 (PMID 35063073)
